Disease: hereditary spastic paraplegia 9B
Species: Homo sapiens
Database: Alliance of Genome Resources disease annotations
Description: A hereditary spastic paraplegia that has material basis in autosomal recessive homozygous or compound heterozygous mutation in the ALDH18A1 gene on chromosome 10q24.
Identifier: DOID:0110825
Synonyms: autosomal recessive complex spastic paraplegia type 9B; autosomal recessive spastic paraplegia 9B; SPG9B
Parent terms: is a autosomal recessive disease; is a hereditary spastic paraplegia
Evidence codes: IAGP association of genotype and phenotype

Associated genes (1):
- ALDH18A1 (aldehyde dehydrogenase 18 family member A1): implicated, IAGP
